# TOR complex

Organism: Caenorhabditis elegans
Source: Gene Ontology annotations
Aspect: cellular component
Evidence codes: IBA biological aspect of ancestor

A protein complex that contains at least TOR (target of rapamycin) in complex with other signaling components. Mediates the phosphorylation and activation of downstream signaling components including PKB (AKT) or S6K.

Genes annotated directly (1):
- smg-1 (Serine/threonine-protein kinase smg-1): part of, IBA

Further genes annotated to more specific terms (4):
- let-363 (Target of rapamycin homolog)
- mlst-8 (Target of rapamycin complex subunit lst8)
- rict-1 (RICTOR_N domain-containing protein;Rapamycin-insensitive companion of mTOR domain-containing protein)
- sinh-1 (Stress-activated map kinase-interacting protein 1 homolog)

Identifier: GO:0038201
Synonyms: target of rapamycin complex; TOR signaling complex
Parent terms: is a intracellular protein-containing complex
Child terms with annotated genes: TORC1 complex (2); TORC2 complex (4)
